Factor V Leiden Mutation
Homo sapiens, Harmonizome dataset DisGeNET Gene-Disease Associations

Link: https://www.disgenet.org/browser/0/1/0/C0584960
Set type: disease
Association: gene-disease associations curated from genetic association studies
Measurement: genetic association by data aggregation from genome-wide association and other genetic association studies

Genes (82):
SERPINE1, F3, F10, ITGB3, JAK2, LPA, SH3BP4, ANXA5, TSPO, APOE, CHRM3, ITGA2, PROC, PRH1, BCS1L, HFE, F2, VWF, FGB, MTHFR, UGT1A1, PPP1R3B, THBD, GP1BA, HPSE,
PRKN, POR, SERPIND1, MMRN1, CPD, SERPINB2, ABO, PLA2G2A, F9, ACE, ATXN3, F13A1, CYP2C9, HABP2, SERPINC1, F8, PROS1, F5, FN1, PRH2, COX8A, CPB2, GPI, PLA2G1B, HP,
ZFP36, DHFR, PLA2G6, PLG, SAFB, VKORC1, AGT, BMP1, IL6, PPP1R3C, PC, ITPR1, PGPEP1, APOH, DPYD, PRCP, LOC102724560, ZNF469, SLC67A1, MRPL37, NOS3, PTPRC, SELE, SERPINA5, VTN,
CBS, CDSN, ADAMTS13, TFPI, APC, CASP3, LPL
